Zfp763 (zinc finger protein 763)
Mus musculus, DoRothEA, low-confidence levels D and E

Confidence scale: A (highest, curated) to E (lowest, predicted from motifs or co-expression)

Confidence E, positive mode of regulation (744):
5730480H06Rik, 6030458C11Rik, Aagab, Aar2, Abcf1, Abcf2, Abcf3, Abi2, Abraxas2, Actr8, Adgrl1, Adsl, Agbl2, Agbl5, Ago1, Agr3, Ak8, Ak9, Alg1, Alg11, Amfr, Ankar, Ankhd1, Ankrd11, Ankrd16,
Ankrd45, Ankrd52, Ap1g1, Ap5b1, Apc, Arel1, Arhgap35, Arhgef6, Arid1a, Arih2, Armc2, Armc3, Armc8, Armcx1, Asb1, Asxl3, Atg16l1, Atmin, Atp6v0a2, Atxn1l, Atxn7l3, AW554918, Bag5, Baz1b, Bbof1,
Bbs2, Bbs4, Bbs7, BC004004, Bdh2, Bend3, Bend5, Birc6, Bltp1, Bltp2, Bms1, Brpf1, Btbd7, Btg1, Cab39l, Cabcoco1, Caml, Camsap1, Casp9, Cby1, Ccar2, Ccdc146, Ccdc148, Ccdc170, Ccdc171,
Ccdc181, Ccdc191, Ccdc30, Ccdc74a, Ccdc82, Ccnj, Cd2bp2, Cdc42bpb, Cdhr3, Cdk9, Cdkl3, Cenpl, Cep112, Cep126, Cep170b, Cep57, Cfap107, Cfap157, Cfap20dc, Cfap210, Cfap221, Cfap263, Cfap276, Cfap300, Cfap36,
Cfap418, Cfap43, Cfap52, Cfap54, Cfap58, Cfap61, Cfap69, Cfap70, Cfap90, Cfap91, Cfap96, Champ1, Chd4, Chd8, Chpf2, Chuk, Ciao1, Ciapin1, Cimap3, Cimip6, Cln5, Clock, Clp1, Cluh, Clxn,
Cnot1, Cnot11, Coa7, Cog2, Commd6, Cox5b, Cox5b-ps, Coxfa4l2, Cpsf3, Crip1, Cryzl1, Cstf1, Cstf2t, Ctdp1, Ctr9, Cubn, Cul1, Cul3, Czib, D17H6S53E, D3Ertd751e, D5Ertd579e, Dcaf1, Dctn5, Dcun1d2,
Ddb1, Ddx20, Ddx28, Ddx42, Ddx52, Ddx59, Derl2, Dgcr8, Dhdds, Dhx30, Dhx33, Dhx37, Dhx38, Dhx57, Dhx8, Dnaaf11, Dnajc11, Dnajc14, Dnajc18, Dnajc24, Dnajc5, Dnal1, Dnali1, Dolk, Dph2,
Drc1, Drc10, Drc12, Drc3, Drc7, Dstyk, Dync1li2, Dync2h1, Dync2li1, Dynlrb2, Dzank1, Dzip1, E2f6, Edrf1, Eef1akmt2, Eef2kmt, Efcab6, Efhb, Efhc1, Efhc2, Eid2, Eid2b, Eif1ad, Eif3b, Eif4g1,
Eif5, Eif5b, Elp3, Ercc4, Exo5, Exosc6, Faf2, Fam161a, Fam168b, Fam184a, Fam204a, Fam227b, Fam229b, Fam76a, Fam81b, Fam8a1, Fank1, Fastkd5, Fbxl13, Fbxl18, Fbxo15, Fbxo9, Fbxw2, Fem1a, Fem1al,
Fen1, Fhad1, Ficd, Fitm2, Flad1, Frzb, Ftsj3, Fuz, Fxr2, Gapvd1, Gcc1, Gcn1, Get1, Ghrl, Gigyf2, Gk5, Gkap1, Glt8d1, Glt8d2, Glyr1, Golgb1, Gorasp1, Gosr1, Gpn2, Gpr107,
Gpr75, Grk4, Gtf3c2, Gtf3c4, Hars1, Hectd1, Helq, Herc2, Hif1an, Hipk2, Hira, Hmgb1, Hmgn3, Hps6, Huwe1, Hydin, Iah1, Ica1l, Ice1, Ifi27, Ift172, Ift22, Ift25, Ift27, Ift38,
Ift43, Ift46, Ift52, Ift54, Ift56, Ift74, Ift81, Ift88, Igip, Immp2l, Ints5, Intu, Ip6k1, Ipo9, Iqcg, Iqch, Iqck, Iqgap2, Iqub, Irgq, Jazf1, Jhy, Jund, Kif27, Kif6,
Kif9, Klf13, Klhdc1, Klhdc10, Klhdc2, Klhdc9, Klhl18, Kmt2d, Kpna1, Kpnb1, Lancl2, Larp1, Lca5, Lca5l, Lcmt2, Lekr1, Letm1, Lrrc17, Lrrc23, Lrrc34, Lrrc43, Lrrc47, Lrrc49, Lrrc75b, Lrrcc1,
Lrriq1, Lsg1, Ltv1, M6pr, Mak, Map3k19, Mars1, Mars2, Maskbp3, Masp2, Matn2, Mboat1, Mcm3ap, Mdh1b, Mdn1, Med1, Mettl15, Mfap1a, Mfap1b, Mff, Micu3, Mief1, Mlf1, Mns1, Mocs3,
Mok, Mon1b, Morn2, Mpc2, Mphosph10, Mrm2, Mrps17, Mrps23, Mtf1, Mtmr1, Mtmr12, Mtor, Mtpap, Mug1, Mug2, Mul1, Naaladl2, Nacc1, Nacc2, Nars1, Nat10, Ncoa5, Ndfip1, Ndrg1, Ndst1,
Nek11, Nek5, Neu3, Nf2, Nfx1, Nme5, Nme7, Noc2l, Nol11, Nol6, Nol9, Nop9, Nphp1, Nploc4, Nsd1, Nsun2, Nufip1, Nup88, Odad4, Ogfod1, Olfml1, Opa3, Oscp1, Oser1, P2rx5,
Pacrg, Palb2, Paqr3, Pcnp, Pcnx3, Pcsk7, Pcyt1a, Pdcd11, Pdcd6, Pde12, Pdpk1, Pgam5, Pibf1, Pierce1, Pierce2, Pigs, Pigw, Pih1d2, Pitpna, Plagl2, Plekhh2, Pofut1, Pole3, Polr1a, Polr1b,
Polr1c, Polr2b, Polr2d, Polr3a, Polr3f, Polr3h, Pom121, Pon2, Pop1, Pop4, Pot1a, Pot1b, Pou6f1, Ppil6, Ppm1g, Ppox, Ppp1r36, Ppp2r2b, Ppp2r3c, Prdm11, Prdm4, Prkar2a, Prkdc, Prmt5, Prmt9,
Prorp, Proser1, Prpf19, Prpf4, Prpf6, Prpf8, Prph, Prr14l, Prr29, Prrc2b, Psen1, Pskh1, Psmd11, Psmd2, Psmd3, Psme3, Ptp4a1, Rab28, Rab40b, Rabep1, Rabl2, Rad54l2, Ralgapb, Rbbp7, Rbm15b,
Rbm28, Rex2, Rfx2, Rfx3, Rgp1, Rgs22, Ribc1, Ribc2, Ric8a, Riox1, Ripk1, Rnaseh1, Rnf121, Rnf168, Rnf216, Rnf31, Rnf40, Rnf41, Rnf6, Rnps1, Rpl7l1, Rprd1b, Rptor, Rpusd1, Rpusd2,
Rragb, Rrp15, Rrp1b, Rrp36, Rsph1, Rsph3a, Rsph3b, Rsph4a, Rsph9, Rtcb, Rtl6, Rundc1, Sar1b, Sart3, Saxo6, Sbno1, Scamp2, Scap, Sclt1, Sco1, Sdad1, Sec16a, Sec24c, Sec61a1, Setd1b,
Setd6, Sf3a3, Sfr1, Sh3bgrl, Slc25a44, Slc35b1, Slc35c1, Slc35d2, Slc35e1, Slc5a6, Slc67a2, Slc6a16, Slc7a1, Slc9b1, Smad5, Smarca1, Smarcd1, Smarcd2, Smc1a, Smcr8, Snip1, Snrnp200, Snx11, Snx14, Snx19,
Snx21, Socs7, Son, Sp3, Spa17, Spaca9, Spag16, Spag17, Spag8, Spata17, Spata4, Spata6, Spata6l, Spata7, Spef2, Sprtn, Srcap, Sspn, Stk33, Stpg1, Supt16, Supt6, Suv39h1, Syvn1, Szt2,
Tada2b, Taf5l, Tasor2, Tbc1d14, Tbccd1, Tbp, Tcf20, Tcf7l1, Tctn1, Tctn2, Tdrd3, Tdrp, Tecpr2, Tedc1, Tekt1, Tekt2, Tex2, Tex9, Tfb2m, Tfip11, Tgfbrap1, Thbs3, Thumpd3, Thyn1, Tmem121b,
Tmem127, Tmem14a, Tmem185b, Tmem231, Tmem232, Tmem256, Tmem263, Tmem67, Tnpo2, Toe1, Tomm7, Tpgs2, Tppp3, Tpr, Trappc10, Trappc14, Trim26, Trim35, Trim39, Trim62, Trip12, Trmt6, Trp53rka, Trp53rkb, Tsga10,
Tsn, Tsnaxip1, Tsr1, Tssk4, Tstd2, Ttc21a, Ttc23l, Tti1, Ttll10, Ttll9, Ttpal, Tubb1, Twnk, Txlna, Tyw2, Ube3c, Ube3d, Ubiad1, Ubn1, Ubr4, Ubxn10, Uck2, Ucp3, Ufsp1, Uggt1,
Ulk4, Umps, Uqcrb, Urb2, Usf3, Usp19, Usp22, Usp34, Usp7, Utp15, Utp20, Utp3, Uvrag, Vapb, Vma22, Vps18, Vps26c, Vps33a, Vwa3a, Wdr3, Wdr46, Wdr5, Wdr55, Wdr74, Wdr77,
Wdr82, Wdr93, Wee1, Wsb1, Xpo5, Ykt6, Ythdf1, Ythdf2, Zbbx, Zbed4, Zbtb24, Zbtb39, Zbtb42, Zc3h13, Zdhhc1, Zdhhc3, Zdhhc5, Zfp105, Zfp142, Zfp28, Zfp3, Zfp324, Zfp398, Zfp438, Zfp534,
Zfp553, Zfp629, Zfp689, Zfp740, Zfp746, Zfp760, Zfp78, Zfp820, Zfp94, Zfp942, Zfp943, Zfp944, Zfp945, Zfp946, Zfp947, Zfp956, Zfp957, Zfp978, Zfp979, Zfp980, Zfp981, Zfp984, Zfp985, Zfp986, Zfp987,
Zfp988, Zfp989, Zfp990, Zfp991, Zfp992, Zfp993, Zfp994, Zfp995, Zfy1, Zfy2, Zhx3, Zkscan14, Zkscan2, Zmynd12, Znfx1, Zscan25, Zscan29, Zxdc, Zzef1
